Organism: Rattus norvegicus
Source: Rat Genome Database disease ontology annotations
Evidence codes: ISO sequence orthology

Genes annotated directly (12):
- Arid1b (AT-rich interaction domain 1B): ISO from ClinVar PMID:25674384
- Efl1 (elongation factor like GTPase 1): ISO from ClinVar PMID:25741868
- Fgfr3 (fibroblast growth factor receptor 3): ISO from ClinVar PMID:15863034
- Fn1 (fibronectin 1): ISO from ClinVar PMID:25741868
- Gjb6 (gap junction protein, beta 6): ISO from ClinVar PMID:18717672
- Kif22 (kinesin family member 22): ISO from ClinVar PMID:22152677
- Nalcn (sodium leak channel, non-selective): ISO from ClinVar PMID:25683120
- Phex (phosphate regulating endopeptidase X-linked): ISO from ClinVar PMID:25741868
- Puf60 (poly-U binding splicing factor 60): ISO from ClinVar
- Rpl13 (ribosomal protein L13): ISO from ClinVar PMID:23956136
- Slc34a3 (solute carrier family 34 member 3): ISO from ClinVar
- Trrap (transformation/transcription domain-associated protein): ISO from ClinVar

Disease: Genu Varum
An outward slant of the thigh in which the knees are wide apart and the ankles close together. Genu varum can develop due to skeletal and joint dysplasia (e.g., OSTEOARTHRITIS; Blount's disease); and malnutrition (e.g., RICKETS; FLUORIDE POISONING).
Identifier: DOID:9004552
Synonyms: Bow Leg; Bow Legs; Genu Varus
Parent terms: is a bone disease
